NADP+ metabolic process
Homo sapiens, Gene Ontology annotations

The chemical reactions and pathways involving nicotinamide adenine dinucleotide phosphate (NADP+), a coenzyme that interconverts with its reduced form, NADPH, in many redox and biosynthetic reactions.

Identifier: GO:0006739
Synonyms: NADP (oxidized) metabolic process; NADP (oxidized) metabolism; NADP (reduced) metabolic process; NADP (reduced) metabolism; NADP metabolic process; NADP metabolism
Parent terms: is a purine nucleotide metabolic process; is a nicotinamide nucleotide metabolic process
Child terms with annotated genes: NADPH regeneration (19); NADP+ biosynthetic process (4); NADP+ catabolic process (2)
Aspect: biological process
Evidence codes: IBA biological aspect of ancestor; IC inferred by curator; IDA direct assay; IEA electronic annotation

Genes annotated directly (11):
- NOCT (nocturnin): involved in, IDA PMID:31147539
- NOX1 (NADPH oxidase 1): involved in, IC PMID:10485709
- PGD (phosphogluconate dehydrogenase): involved in, IEA
- IDH1 (isocitrate dehydrogenase (NADP(+)) 1): involved in, IBA
- IDH2 (isocitrate dehydrogenase (NADP(+)) 2): involved in, IBA
- PC (pyruvate carboxylase): involved in, IDA PMID:34547241
- MDH1 (malate dehydrogenase 1): involved in, IDA PMID:34547241
- ME1 (malic enzyme 1): involved in, IDA PMID:34547241
- H6PD (hexose-6-phosphate dehydrogenase/glucose 1-dehydrogenase): involved in, IEA
- G6PD (glucose-6-phosphate dehydrogenase): involved in, IDA PMID:15858258
- FMO2 (flavin containing dimethylaniline monoxygenase 2): involved in, IDA PMID:11744609

Complexes and other annotated entities (1):
- Hydride transfer complex: involved in, IDA PMID:34547241

Further genes annotated to more specific terms (20):
ACACB, ACO1, ALDH1L1, ALDH1L2, DERA, NADK, NAMPT, NMNAT2, NNT, NUDT12, NUDT17, PGLS, PRPS2, RBKS, RPE, RPEL1, RPIA, SHPK, TALDO1, TKT
